Gene list: TG(14:1(9Z)/16:0/20:3n6)
Species: Homo sapiens
Database: Harmonizome dataset HMDB Metabolites of Enzymes
Link: http://www.hmdb.ca/metabolites/HMDB47781
Set type: metabolite
Association: protein-metabolite associations by manual literature curation
Measurement: association by literature curation

Genes (34):
LIPA, APOA1, APOE, MTTP, CEL, DGAT2, MOGAT2, PNPLA4, SLC27A1, P4HB, CETP, MOGAT1, PNLIP, PNPLA3, LIPC, CES1, LIPG, CD36, CPT1B, MGLL, LIPF, MOGAT3, PLB1, APOA4, LIPE,
LPL, APOA5, APOB, PNLIPRP1, DGAT1, APOC3, CPT2, PNLIPRP2, CPT1A
